Organism: Homo sapiens
Source: Rat Genome Database disease ontology annotations
Evidence codes: EXP inferred from experiment; IAGP association of genotype and phenotype; IDA direct assay; IEP expression pattern; ISO sequence orthology

Genes annotated directly (65):
- CSF2 (colony stimulating factor 2): EXP from CTD PMID:8120554
- PIGM (phosphatidylinositol glycan anchor biosynthesis class M): EXP from CTD PMID:16767100
- MMP3 (matrix metallopeptidase 3): ISO PMID:20515599
- JAK2 (Janus kinase 2): EXP from CTD PMID:20434300; IAGP PMID:17059429; IAGP PMID:23845539
- EPO (erythropoietin): EXP from CTD PMID:12670338
- PROC (protein C, inactivator of coagulation factors Va and VIIIa): EXP from CTD PMID:12730085; IAGP from ClinVar PMID:1301954; IAGP PMID:15114590; 6 more
- SERPINA5 (serpin family A member 5): susceptibility, IEP PMID:12139754
- SPTLC1 (serine palmitoyltransferase long chain base subunit 1): IAGP from ClinVar PMID:11242114
- F2 (coagulation factor II, thrombin): EXP from CTD PMID:12296757; IAGP from ClinVar PMID:25741868; IAGP PMID:9409269; 1 more
- SLC38A8 (solute carrier family 38 member 8): IAGP from ClinVar PMID:25741868
- TBXA2R (thromboxane A2 receptor): treatment, ISO PMID:7848332
- SERPINE1 (serpin family E member 1): IAGP PMID:14653439; ISO PMID:26535698; ISO PMID:9535178
- F7 (coagulation factor VII): EXP from CTD PMID:14967414 | treatment, ISO PMID:16378835
- KDR (kinase insert domain receptor): EXP from CTD PMID:26600200
- PLAU (plasminogen activator, urokinase): EXP from CTD PMID:15557913
- CCL2 (C-C motif chemokine ligand 2): ISO PMID:18167211
- HIF1A (hypoxia inducible factor 1 subunit alpha): EXP from CTD PMID:36162953
- PROS1 (protein S): IAGP from ClinVar; IAGP from ClinVar PMID:10613647; IAGP from ClinVar PMID:25637381; 2 more
- SERPINC1 (serpin family C member 1): EXP from CTD PMID:55783; IAGP from ClinVar; IAGP PMID:23932013; 2 more
- PPBP (pro-platelet basic protein): IEP PMID:32347511 | ameliorates, ISO PMID:23550035
- HABP2 (hyaluronan binding protein 2): IAGP PMID:22421107
- FN1 (fibronectin 1): treatment, ISO PMID:9504130
- IL1RN (interleukin 1 receptor antagonist): susceptibility, IAGP PMID:17413037
- MMP9 (matrix metallopeptidase 9): ISO PMID:16920980; ISO PMID:20515599 | treatment, ISO PMID:27020817
- F13A1 (coagulation factor XIII A chain): EXP from CTD PMID:10365735; IAGP PMID:9920839 | susceptibility, IAGP PMID:12358922
- F5 (coagulation factor V): EXP from CTD PMID:12296757; IAGP from ClinVar; IAGP from ClinVar PMID:11950065; 7 more
- FGB (fibrinogen beta chain): IAGP from ClinVar PMID:12573244; IAGP from ClinVar PMID:25741868
- PLAT (plasminogen activator, tissue type): EXP from CTD PMID:11144008; IAGP from ClinVar PMID:25741868
- CXCL6 (C-X-C motif chemokine ligand 6): ISO PMID:7749835
- PF4 (platelet factor 4): IEP PMID:32347511
- COMT (catechol-O-methyltransferase): susceptibility, IAGP PMID:18064318
- PLG (plasminogen): EXP from CTD PMID:7215189; IAGP from ClinVar PMID:25741868
- F12 (coagulation factor XII): IAGP from ClinVar PMID:25741868 | susceptibility, IAGP PMID:15116249; IAGP PMID:20141580
- SERPINA10 (serpin family A member 10): EXP from CTD PMID:15461625
- MMP2 (matrix metallopeptidase 2): ISO PMID:16171603; ISO PMID:20515599
- F11 (coagulation factor XI): susceptibility, IEP PMID:10706899
- PIK3CA (phosphatidylinositol-4,5-bisphosphate 3-kinase catalytic subunit alpha): IAGP from ClinVar PMID:22209294
- IL10 (interleukin 10): susceptibility, IAGP PMID:16807647
- NOS3 (nitric oxide synthase 3): susceptibility, IAGP PMID:23922896
- TFPI (tissue factor pathway inhibitor): EXP from CTD PMID:18480984; IDA PMID:12560220; IEP PMID:18600090; 1 more
- IL1B (interleukin 1 beta): ISO PMID:17651586
- F8 (coagulation factor VIII): EXP from CTD PMID:16875063; IDA PMID:15634269
- LPA (lipoprotein(a)): EXP from CTD PMID:9164807
- CXCL5 (C-X-C motif chemokine ligand 5): ISO PMID:7749835
- VWF (von Willebrand factor): IAGP from ClinVar PMID:12649144
- MMP14 (matrix metallopeptidase 14): ISO PMID:16171603
- PECAM1 (platelet and endothelial cell adhesion molecule 1): susceptibility, IAGP PMID:25846278
- GP6 (glycoprotein VI platelet): IEP PMID:25253166 | treatment, ISO PMID:16254207
- GPX1 (glutathione peroxidase 1): ISO PMID:23426106
- HP (haptoglobin): IEP PMID:17203959
- F13B (coagulation factor XIII B chain): EXP from CTD PMID:16241947; IAGP from ClinVar PMID:25741868
- MEFV (MEFV innate immunity regulator, pyrin): IAGP from ClinVar PMID:16378925
- IL6 (interleukin 6): treatment, ISO PMID:23833374
- IL18 (interleukin 18): ISO PMID:22318348
- KCNA1 (potassium voltage-gated channel subfamily A member 1): IAGP from ClinVar PMID:28492532
- IL1A (interleukin 1 alpha): ISO PMID:17651586
- F3 (coagulation factor III, tissue factor): EXP from CTD PMID:14967414 | treatment, ISO PMID:23833374; ISO PMID:27020817
- MME (membrane metalloendopeptidase): IAGP from ClinVar PMID:25741868
- CBS (cystathionine beta-synthase): IAGP from ClinVar PMID:25741868
- FGA (fibrinogen alpha chain): IAGP PMID:22353194; ISO PMID:23199547
- ADAMTS13 (ADAM metallopeptidase with thrombospondin type 1 motif 13): IAGP from ClinVar PMID:25741868 | treatment, ISO PMID:21095090
- APOE (apolipoprotein E): ISO PMID:22119245
- ITGB3 (integrin subunit beta 3): susceptibility, IAGP PMID:21813062
- VCAM1 (vascular cell adhesion molecule 1): ISO PMID:23199547
- MTHFR (methylenetetrahydrofolate reductase): EXP from CTD PMID:19123085; IAGP PMID:10929044 | susceptibility, IAGP PMID:22707612

Genes annotated directly: IAGP from ClinVar (4):
- CD46 (CD46 molecule)
- NPR2 (natriuretic peptide receptor 2)
- STAG2 (STAG2 cohesin complex component)
- USP7 (ubiquitin specific peptidase 7)

Shown not to apply (3):
- JAK2 : no association, IAGP PMID:23845539
- ITGA2 (integrin subunit alpha 2)
- MTHFR : no association, IAGP PMID:10792297; IAGP PMID:12442281

Further genes annotated to more specific terms (20):
- PON1 (paraoxonase 1)
- AQP4 (aquaporin 4)
- CRP (C-reactive protein)
- HLA-B (major histocompatibility complex, class I, B)
- VEGFB (vascular endothelial growth factor B)
- SERPINF1 (serpin family F member 1)
- MIR223 (microRNA 223)
- FGF2 (fibroblast growth factor 2)
- AQP1 (aquaporin 1 (Colton blood group))
- NRP1 (neuropilin 1)
- VEGFA (vascular endothelial growth factor A)
- IGF1R (insulin like growth factor 1 receptor)
- THBD (thrombomodulin)
- APOA1 (apolipoprotein A1)
- KCNJ10 (potassium inwardly rectifying channel subfamily J member 10)
- ITGA2 (integrin subunit alpha 2)
- TTN (titin)
- GPX3 (glutathione peroxidase 3)
- FBN2 (fibrillin 2)
- KIF11 (kinesin family member 11)

Disease: Venous Thrombosis
The formation or presence of a blood clot (THROMBUS) within a vein.
Identifier: DOID:9003871
Synonyms: deep vein thromboses; Deep Vein Thrombosis; deep venous thromboses; Deep Venous Thrombosis; DVT; Phlebothromboses
Parent terms: is a thrombosis; is a vein disease
Child terms with annotated genes: Budd-Chiari syndrome (4); portal vein thrombosis (7); retinal vein occlusion (19); thrombophlebitis (3); cerebral venous thrombosis (4); Lower Extremity Deep Vein Thrombosis (1)
